# response to interleukin-2

Organism: Canis lupus familiaris
Source: Gene Ontology annotations
Aspect: biological process
Evidence codes: IEA electronic annotation

Any process that results in a change in state or activity of a cell or an organism (in terms of movement, secretion, enzyme production, gene expression, etc.) as a result of an interleukin-2 stimulus.

Genes annotated directly (1):
- CITED1 (Cbp/p300 interacting transactivator with Glu/Asp rich carboxy-terminal domain 1): involved in, IEA

Further genes annotated to more specific terms (8):
IL2RB, JAK3, IL2, IL2RA, IL2RG, STAT3, STAT5A, JAK1

Identifier: GO:0070669
Synonyms: response to IL-2
Parent terms: is a response to cytokine
Child terms with annotated genes: cellular response to interleukin-2 (8)
